Organism: Homo sapiens
Source: miEAA, miRTarBase mature

microRNAs (4):
- hsa-miR-194-5p
- hsa-miR-218-5p
- hsa-miR-29b-3p
- hsa-miR-335-5p

microRNA set: BMP1
